Set: glucosyltransferase activity
Species: Homo sapiens
Database: Harmonizome dataset GO Molecular Function Annotations 2015
Description: Catalysis of the transfer of a glucosyl group to an acceptor molecule, typically another carbohydrate or a lipid. (Gene Ontology, GO_0046527)
Link: http://amigo.geneontology.org/amigo/term/GO:0046527
Set type: molecular function

Genes (12):
GYG2, GYS1, GYG1, UGGT2, ALG8, UGCG, PLOD3, ALG6, UGGT1, ALG5, GYS2, POGLUT1
